HA1E
Homo sapiens, Enrichr library DepMap CRISPR GeneDependency CellLines 2023

Set type: genes whose CRISPR knockout reduces the fitness of a cancer cell line
Resource: https://depmap.org/

Genes (508):
AKR7A3, SAMD4B, DPY30, MRPL58, ERBB2, WDTC1, MIOS, CEP170, SRRM2, KIAA2013, LMNB1, ARF1, KDM8, MRPL3, PEX11B, INS, PFDN4, MAPKAP1, CCDC85B, RMI2, GNG3, VPS29, EAF1, CHRAC1, FBLIM1,
COXFA4, VTI1B, UFM1, SSBP1, ZDHHC18, SIGLEC11, TMEM52, BRK1, SCYL1, TRIM28, ENSA, ZC3H3, MAPK1, RPUSD4, SMPD4, AKIRIN1, COX8A, INTS10, FKBP1A, COX6B1, SUCLG1, SPNS1, PET117, SCG5, IWS1,
HK2, GCSH, MRPL46, PYURF, MSH3, HNRNPUL2, XRCC2, C11orf68, CDS2, CEPT1, SUGP2, UNC50, ERCC6L, CD2BP2, GPX8, LIAS, FOSL1, TECR, ENKD1, MANF, BAD, HLA-C, DARS2, C16orf86, ELF2,
SETD1B, TNNT2, QTRT1, TM2D2, HOXD11, CYC1, NSMCE2, ELMO2, MRPS25, MON2, PRKAR2A, BOLA3, TEAD3, RAB11A, SUZ12, MSL1, PI4KB, C8orf33, SNX32, PDE12, RRAGA, OVCA2, MEMO1, NDUFV2, MARCHF5,
TSSK3, PAK2, SEPHS2, PFKFB4, HDAC7, TRIO, MED19, NDUFB8, NFRKB, PLEKHM1, CDC25B, TUBE1, MIPEP, TBL1XR1, NDUFAF3, BRWD1, PPA2, CDCA3, DPM2, SDHAF2, MEAF6, PDGFRB, LAMTOR4, RTN3, CPAMD8,
TM7SF2, FAM229A, PTTG1, PDCD5, PDSS1, HSD17B12, GNB1, PGBDF, PIN1, GLRX5, MRPS7, SCO1, FNDC10, YPEL1, ICMT, EFR3A, CAV2, CERS2, SLC25A26, STAG2, FBXO17, TXNRD1, SURF4, GATC, E2F1,
MRPS28, NARS2, ZNF696, HSD17B10, PSMG1, PTOV1, UQCRB, MAP3K11, MGAT1, EARS2, BCS1L, HOXA11, PKN2, CCDC6, CRYGD, HAP1, FASTKD5, BICDL2, TAF1D, TMEM11, NCOR2, SETX, SDHAF1, CAPN1, RHBDF1,
BBLN, COMTD1, ZZZ3, ATP5PO, COX5B, CNTNAP3, EIF3L, CHTF18, PIGY, RFWD3, SEPSECS, RAB6A, RBM10, AARS2, GZMH, FAAP20, ACSL3, HNRNPA0, PTK2, DDN, GNAI2, TWNK, PMM2, GOLGA6B, COA6,
THUMPD1, TSFM, PCGF2, WASHC3, HES7, CARD10, AIFM1, NGRN, EPOP, SHC1, CELA2A, NDUFA13, SMTN, TIGD3, UBE2H, HDGFL2, SPTSSA, HOXA9, OST4, SS18, EP300, DIPK1A, YJEFN3, SLC25A28, TPH2,
RRAGC, LDLR, RPRD1B, HECTD1, QRSL1, MRPL50, NDUFA6, WARS2, RNF181, EMC4, SLC35B2, RMND1, COX6C, IGLON5, LLPH, UQCRQ, H2AC8, EMC1, FARS2, MRPL12, C19orf25, NAA30, COQ5, ALG12, COA7,
RBM12, B3GAT3, SMG8, RPUSD3, HIKESHI, SLC25A22, UQCC3, PARS2, ATXN10, XYLT2, HYI, H3C1, MRPL54, COX11, NDUFA8, MAP4K2, PIGH, TM2D3, TBC1D28, SSX5, MRPL17, VMA21, SMURF2, RNF168, SLC35A2,
TADA3, NDUFAF4, CTNND1, RSAD1, MICB, RNF11, MRPL16, ZACN, RNF40, RCC1L, FGFR1, TNPO1, DHX30, NDUFS2, MYCBP, CIAO2A, TAF13, SYNPO2L, PIK3CB, FASN, C16orf95, COQ2, POM121, ZFP36L2, NFKBIE,
TCERG1, TOX4, RMND5A, NTAN1, NDE1, SLC25A5, NFU1, NR2C2AP, NSMCE1, MRPL47, BLTP2, MRPL18, WDR26, PXN, EPC2, PABIR1, MIB1, MRPL23, MMP25, XKR7, TAF6L, TRAPPC13, PDCL, SETD5, C2CD4D,
HOXD13, MTRFR, EHMT2, BDH2, SHLD2, KAT7, MRPL14, FGFR1OP2, TEFM, RANBP1, GFM1, GGNBP2, SERINC4, GATAD2A, RC3H1, MRPL19, MT2A, NPEPPS, DPM1, TLN1, MARCHF9, CTDNEP1, USE1, EME1, ZNF593,
ATP23, C1QBP, MRPL48, MRPL15, INHBE, MRPS9, NDUFA3, DDX28, TEDC2, NDUFS3, TIMMDC1, SOX15, METTL1, ZFP36L1, C1orf122, COA5, MRPL28, HOXB9, RELA, DOLPP1, COX4I1, DNAJA1, MED23, ARID5A, CSKMT,
NDUFA5, ZNF273, UBE3D, FOXRED1, ATP5ME, KMT2D, ARHGEF7, CC2D1B, THOC6, ESCO2, NDUFA1, KLF16, NDUFS1, COA3, GPAT2, HEXIM1, MTFMT, NDUFB4, EXT1, MBTPS2, C3orf38, MRPL2, MRPS18B, BRD7, KRTAP4-3,
NDUFB2, C17orf58, NDUFA2, CARS2, PEF1, MRPS31, RASGRP2, CIROZ, USP18, DIDO1, MRPL44, MYCBPAP, ITGAV, GADD45GIP1, VPS54, NDUFB6, E2F3, EPC1, JUN, OBSL1, ATP5MC1, MYG1, NDUFC1, NDUFB5, ATP5PF,
NFATC2IP, RNF41, RICTOR, TRIM61, TOR2A, KCTD10, LSM12, LMNA, CSDE1, NAA40, AURKAIP1, CNOT11, MUS81, NDUFAF7, CCNL2, RSPH9, MTRF1L, CDC42BPG, MRPS30, POLG, ISCA1, SMIM7, MRM2, FFAR4, UFC1,
NSMCE4A, DROSHA, POLQ, THAP5, YAP1, VPS4A, NXT1, TMSB10, H2AC7, POLG2, TRIM25, RGP1, PDCD6, ELOVL1, BCL10, CALML6, KPNA2, FERMT2, SIMC1, EDC4, DAGLB, APC, MRPL24, HARS2, METTL17,
LEMD3, PSTK, ZBTB39, KRAS, HIC1, IBA57, DSCC1, KDSR, PPP2R5B, CYB561D1, HIGD2A, CYP21A2, WHR1, GEN1, KRTAP10-9, PTCD1, MEN1, DAXX, SLC39A9, NME2, MRPL9, OR1E2, ERAL1, DPM3, HOXC10,
DNLZ, MAP1LC3A, ITGB1, TADA2A, COG4, NDUFB11, HEATR5B, CTRB2
